MP_PREMATURE_OVARIAN_FAILURE
Mus musculus, MSigDB 2026.2.Mm, Mammalian Phenotype Ontology

cessation of ovarian function occurring at an earlier than expected age

Exact source: MP:0031020

Members (10):
- Ankrd31 (ankyrin repeat domain 31)
- Cpeb3 (cytoplasmic polyadenylation element binding protein 3)
- Cyp7b1 (cytochrome P450, family 7, subfamily b, polypeptide 1)
- Gclm (glutamate-cysteine ligase, modifier subunit)
- Kif18a (kinesin family member 18A)
- Lhx8 (LIM homeobox protein 8)
- Mcm9 (minichromosome maintenance 9 homologous recombination repair factor)
- Spidr (scaffolding protein involved in DNA repair)
- Taf4b (TATA-box binding protein associated factor 4b)
- Tmco1 (transmembrane and coiled-coil domains 1)
